L-valine transmembrane transporter activity
Escherichia coli K-12, Gene Ontology annotations

Enables the transfer of L-valine from one side of a membrane to the other. L-valine is 2-amino-3-methylbutanoic acid.

Identifier: GO:0005304
Parent terms: is a neutral L-amino acid transmembrane transporter activity; is a L-amino acid transmembrane transporter activity; is a branched-chain amino acid transmembrane transporter activity
Aspect: molecular function
Evidence codes: IBA biological aspect of ancestor; IDA direct assay; IMP mutant phenotype; NAS non-traceable author statement

Genes annotated directly (5):
- brnQ (branched chain amino acid transporter BrnQ): enables, IMP PMID:4590465; IMP PMID:4945181; IBA
- livF (branched chain amino acid/phenylalanine ABC transporter ATP binding subunit LivF): enables, IDA PMID:14702302
- livG (branched chain amino acid/phenylalanine ABC transporter ATP binding subunit LivG): enables, IDA PMID:14702302; IBA
- livH (branched chain amino acid/phenylalanine ABC transporter membrane subunit LivH): enables, IMP PMID:323236; IBA
- livM (branched chain amino acid/phenylalanine ABC transporter membrane subunit LivM): enables, IDA PMID:14702302

Complexes and other annotated entities (1):
- ygaZH putative valine exporter complex: enables, NAS PMID:17463081
